# cerebral cavernous malformation 2

Organism: Homo sapiens
Source: Rat Genome Database disease ontology annotations
Evidence codes: EXP inferred from experiment; IAGP association of genotype and phenotype; ISS sequence or structural similarity

A cerebral cavernous malformation that has material basis in mutation in the CCM2 gene on chromosome 7p13.

Genes annotated directly (1):
- CCM2 (CCM2 scaffold protein): EXP from CTD; IAGP from ClinVar; IAGP from OMIM; 17 more

Identifier: DOID:0060670
Synonyms: CCM2; CCM2-related condition; CCM2-related disorders; cerebral cavernous malformations 2
Parent terms: is a autosomal dominant disease; is a intellectual disability; is a Familial Cerebral Cavernous Malformation; is a Micrognathism
